central tolerance induction to self antigen (GO:0002509)
Homo sapiens, miEAA, GO Annotations indirect mature

microRNAs (8):
hsa-miR-4708-5p, hsa-miR-409-5p, hsa-miR-3688-5p, hsa-miR-6088, hsa-miR-4666a-5p, hsa-miR-4770, hsa-miR-576-3p, hsa-miR-143-3p
